# ZNF274 (zinc finger protein 274)

Organism: Homo sapiens
Source: ChIP-Atlas target genes
Method: ChIP-seq peaks within 5 kb of the transcription start site, averaged over public experiments; at most 1,000 genes are listed

Genes ranked by mean peak score (383):
MTRNR2L8, ZNF572, MTRNR2L2, MSH3, DHFR, MTRNR2L1, C19orf18, RGPD2, RGPD1, MTRNR2L10, MTRNR2L9, MAMDC2, SMIM35, MTRNR2L6, ZNF669, EMILIN2, ZNF501, OR1L4, PGBD3, DUX4, NGB, TANGO2, FNDC3A, MAGEB10, COL23A1,
ZNF880, SKIDA1, IL1R1, SLC4A1, CNOT3, APBB2, EPB41, HBD, C1orf198, SMCO1, ABCB10, SLC6A9, FRG2, ACRBP, SCML1, ISG15, AGRN, PGLYRP4, GTPBP6, MOB1B, PYCR2, E2F1, PASD1, SNX9, USF1,
TMEM216, RAE1, NOP14, GRK4, BTNL10P, MSX1, PCNT, DNAJB2, C21orf58, SLC16A3, IL2RA, PRKAB1, STK11, C1orf226, PTPRF, SLC29A1, SEPTIN5, GP1BB, RTN4, HDGF, CLUL1, MACC1, GYPC, OR2T1, TMEM120A,
SLC45A3, ZNF22, NECAB3, AMY2A, HMX3, LGR6, FKBPL, ATF6B, LYL1, HMBS, NFE2, VPS16, PCED1A, TCP11L2, STAU2, PRRT1, PPT2, ANK1, ZBTB18, ZNF20, RIPOR3, MAN2A2, LRRC37A3, TMEM40, PDGFA,
GYPB, POLD4, ATXN2L, UCP3, KCNJ1, MAX, SPAAR, FOXN1, FLVCR2, TSPAN32, C11orf21, SDE2, FLVCR1, RINL, SLC25A42, RPP25, ZNF839, PHF19, AKR1E2, DRC7, HDC, NFIB, SLC2A1, ADGRE5, ZNF397,
GUCA1B, LETM1, GYPA, RGL1, BCR, POLR2J3, HDAC6, CLK3, SHF, PIGV, CASS4, SLFN14, KNL1, FKBP8, RAB21, RFX1, SLC43A3, MAD2L1BP, GTPBP2, POLR3E, G6PC2, UBE2F, ALAS2, EPB42, PTPN6,
C12orf57, USP9X, TRIM67, DHH, ASIC4, ASMT, MIMS2, YPEL4, PPP1R15A, PLEKHA4, CCDC88B, ZMYND8, MBD3L3, GYPE, IFNAR1, CHMP2A, ZBTB45, TRIM28, ACSF3, LOC102724652, CRYAA, RGSL1, KCNH2, CTSE, TMIGD3,
ADORA3, ST6GAL1, CHRNA1, LUC7L2, FMC1-LUC7L2, FMC1, TMEM225B, PITPNC1, POLM, TRIM6-TRIM34, TRIM6, STAB1, CRKL, AQP1, TMEM43, CHCHD4, SLC35E2A, PRKAR1B, OPRL1, LKAAEAR1, ERMAP, NPDC1, IL13, ENTPD2, MRPS14,
MARCHF2, PMF1-BGLAP, PMF1, ILF2, CCNA2, GDF7, PTRH2, FRMD4A, COX7A2L, CDYL, FAM222B, ZNRD2, TMEM14B, PRR5, NDST1, FAM89B, EHBP1L1, SSR4, SLC25A37, RS1, PPEF1, IDH3G, CORO1C, TMEM114, PGM2L1,
OR52A1, ASXL1, SPTBN4, FAM163B, DPP9, BLVRB, UNC45B, EPN1, BCAR3, LYZL6, HDAC11, CEBPE, CBFA2T3, SCUBE3, MMP17, ARHGAP22, KIAA1586, GAGE8, GAGE2E, GAGE2D, GAGE13, HMGN4, DYNC2I1, BSG, IBA57,
BNIP3L, TOP3B, GABRA2, TSPAN17, TUBB1, SACM1L, PLA2G4A, METTL26, SLC35E2B, PFKL, TNK2, MRTO4, EMC1, MBD3L5, HSPA6, SEMA3D, SAMD12, PCDH7, NUDT10, CASZ1, ULK4, CNOT6, S100Z, ZNF664-RFLNA, ZNF664,
MSR1, CCDC92, PRDX1, EGFLAM, ZNF451, TMBIM1, HACE1, CARHSP1, BBC3, SPATA46, ELOF1, YWHAH-AS1, MTMR9, GADD45A, DOCK9, MTRNR2L3, LCK, FAM167B, CLDN15, DAGLB, HEMGN, ZNF891, ZNF10, GSE1, EEF2,
CDT1, LTA4H, ZNF439, CCM2, ATG4D, ABCA6, CCER2, CFAP418, STX1A, BRMS1, B4GAT1, SEC13, WASHC1, RIMBP3C, RIMBP3B, CDC5L, CYP4F11, ADAMTSL4, NDUFS7, RANBP9, TIA1, SPMAP2, SPECC1, ATP6V1F, PPP6R3,
PGLS, ADARB1, ZNF274, SIRT4, NPRL3, LIM2, CCDC116, TMCC1, SLC48A1, SNX16, ARHGEF12, THAP7, PLXDC1, UBASH3A, NUP214, TMEM87B, IL18BP, TRIM63, ANPEP, MRGPRE, POLG, ZC2HC1C, ACYP1, RAB11A, PPM1F,
WDR74, MRPL40, HIRA, KIF26B, ZNF595, RUNX1T1, DNAJB4, ZNF512, TRAF4, KLHDC8B, GIMAP5, SPATA31H1, RABL6, POLDIP3, CCNB3, MBD3L2, DCT, TGM2, MRFAP1L1, BLOC1S4, MAGEC1, ZFPM1, TNFAIP8, IER5L, FBXO31,
IPO13, SMDT1, PHETA2, NAGA, PLCD3, ACBD4, ZNF577, DMRT1
